Organism: Homo sapiens
Source: DISEASES (Jensen lab), knowledge channel; confidence from 1 to 5

Genes annotated directly: confidence 5, MedlinePlus (11):
SLC39A5, MFRP, PRIMPOL, ZNF644, MAFB, LRPAP1, CHN1, PRSS56, P4HA2, SCO2, ARR3

Further genes annotated to more specific terms (20):
CABP4 CACNA1F FOXL2 GNAT1 GNB3 GPR179 GRK1 GRM6 GUCY2D LRIT3 LRP2 NOG NYX PDE6B RHO SAG SLC24A1 SLITRK6 TRPM1 VPS13B

Term: refractive error
Deviations from the average or standard indices of refraction of the eye through its dioptric or refractive apparatus.
Identifier: DOID:9835
Synonyms: ametropia; ametropias; refractive disorder; refractive disorders; refractive errors
Parent terms: is a eye disease
Child terms with annotated genes: myopia (25); hyperopia (6)
